Organism: Canis lupus familiaris
Source: Gene Ontology annotations
Aspect: biological process
Evidence codes: IEA electronic annotation

Genes annotated directly: involved in, IEA (5):
EPB41L4B FGF10 HBEGF MMP9 MTOR

GO term: positive regulation of keratinocyte migration
Any process that activates or increases the frequency, rate or extent of keratinocyte migration.
Identifier: GO:0051549
Synonyms: up regulation of keratinocyte migration; up-regulation of keratinocyte migration; upregulation of keratinocyte migration
Parent terms: is a positive regulation of epithelial cell migration; is a regulation of keratinocyte migration
Regulates: positively regulates keratinocyte migration
